Cell type: Hatching gland cell, Embryo
Species: Mus musculus
Database: CellMarker 2.0
Cell Ontology: CL:0000249
Papers: Single-cell profiling of transcriptome and histone modifications with EpiDamID. Molecular cell 2022 (PMID 35366395)
Tissue: Embryo
Condition: normal

Marker genes (1):
- he1.1: experiment (PMID 35366395)
